# alpha-glucosidase activity

Organism: Saccharomyces cerevisiae S288C
Source: Gene Ontology annotations
Aspect: molecular function
Evidence codes: IBA biological aspect of ancestor; IEA electronic annotation

Catalysis of the hydrolysis of terminal, non-reducing alpha-linked alpha-D-glucose residue with release of alpha-D-glucose.

Genes annotated directly (1):
- ROT2 (glucan 1,3-alpha-glucosidase ROT2): enables, IBA; IEA

Genes annotated directly: enables, IEA (7):
IMA3, IMA4, IMA1, MAL32, IMA5, IMA2, MAL12

Further genes annotated to more specific terms (7):
- SUC2 (beta-fructofuranosidase SUC2)
- STA1
- GTB1 (Gtb1p)
- SGA1 (glucan 1,4-alpha-glucosidase)
- YMR196W (uncharacterized protein)
- GDB1 (bifunctional 4-alpha-glucanotransferase/amylo-alpha-1,6-glucosidase)
- CWH41 (mannosyl-oligosaccharide glucosidase)

Identifier: GO:0090599
Parent terms: is a glucosidase activity
Child terms with annotated genes: amylo-alpha-1,6-glucosidase activity (1); glucan 1,4-alpha-glucosidase activity (2); alpha-1,4-glucosidase activity (8); Glc3Man9GlcNAc2 oligosaccharide glucosidase activity (2); oligo-1,6-glucosidase activity (5); sucrose alpha-glucosidase activity (4); glucan 1,3-alpha-glucosidase activity (1); Glc2Man9GlcNAc2 oligosaccharide glucosidase activity (1)
